snRNA transcription by RNA polymerase II
Homo sapiens, Gene Ontology annotations

The synthesis of small nuclear RNA (snRNA) from a DNA template by RNA Polymerase II (Pol II), originating at a Pol II promoter.

Identifier: GO:0042795
Synonyms: snRNA transcription from Pol II promoter; snRNA transcription from RNA polymerase II promoter
Parent terms: is a transcription by RNA polymerase II; is a snRNA transcription
Aspect: biological process
Evidence codes: IBA biological aspect of ancestor; IDA direct assay; IEA electronic annotation; IMP mutant phenotype; NAS non-traceable author statement; TAS traceable author statement

Genes annotated directly (12):
- ELL2 (elongation factor for RNA polymerase II 2): involved in, IMP PMID:22195968; IBA; IEA
- ICE1 (interactor of little elongation complex ELL subunit 1): involved in, IMP PMID:22195968; IMP PMID:23932780; IBA
- ICE2 (interactor of little elongation complex ELL subunit 2): involved in, IMP PMID:23932780; IBA
- ELL3 (elongation factor for RNA polymerase II 3): involved in, IMP PMID:22195968; IBA
- SNAPC1 (small nuclear RNA activating complex polypeptide 1): involved in, NAS PMID:36369505; IBA
- SNAPC4 (small nuclear RNA activating complex polypeptide 4): involved in, NAS PMID:36369505; IDA PMID:9418884; IBA
- SNAPC5 (small nuclear RNA activating complex polypeptide 5): involved in, NAS PMID:36369505; IDA PMID:9732265
- ZC3H8 (zinc finger CCCH-type containing 8): involved in, IMP PMID:23932780
- CDK7 (cyclin dependent kinase 7): involved in, TAS
- SNAPC3 (small nuclear RNA activating complex polypeptide 3): involved in, NAS PMID:36369505; IBA
- SNAPC2 (small nuclear RNA activating complex polypeptide 2): involved in, NAS PMID:36369505
- ELL (elongation factor for RNA polymerase II): involved in, IMP PMID:22195968; IMP PMID:23932780; IBA; IEA

Complexes and other annotated entities (1):
- SNAPc snRNA activating protein complex: involved in, NAS PMID:36369505
